# D-xylulose 5-phosphate biosynthetic process

Organism: Gallus gallus
Source: Gene Ontology annotations
Aspect: biological process
Evidence codes: IEA electronic annotation

The chemical reactions and pathways resulting in the formation of D-xylulose 5-phosphate.

Genes annotated directly (1):
- TKT (transketolase): involved in, IEA

Identifier: GO:1901159
Synonyms: xylulose 5-phosphate anabolism; xylulose 5-phosphate biosynthesis; xylulose 5-phosphate formation; xylulose 5-phosphate synthesis
Parent terms: is a D-xylulose 5-phosphate metabolic process; is a organophosphate biosynthetic process; is a carbohydrate derivative biosynthetic process
